microRNA set: EMC complex (GO:0072546)
Species: Mus musculus
Database: miEAA, GO Annotations indirect mature

microRNAs (29):
- mmu-miR-340-5p
- mmu-miR-291a-3p
- mmu-miR-294-3p
- mmu-miR-665-3p
- mmu-miR-302d-3p
- mmu-miR-34b-5p
- mmu-miR-302a-3p
- mmu-miR-150-5p
- mmu-miR-186-5p
- mmu-miR-1983
- mmu-miR-412-3p
- mmu-miR-5127
- mmu-miR-362-5p
- mmu-miR-1981-5p
- mmu-miR-466f
- mmu-miR-5125
- mmu-miR-466f-5p
- mmu-miR-3110-5p
- mmu-miR-105
- mmu-miR-742-3p
- mmu-miR-24-3p
- mmu-miR-302b-3p
- mmu-miR-136-5p
- mmu-miR-1971
- mmu-miR-295-3p
- mmu-miR-706
- mmu-miR-3082-5p
- mmu-miR-804
- mmu-miR-149-5p
